Organism: Mus musculus
Source: miEAA, NPInter precursor

microRNAs (1):
- mmu-mir-421

microRNA set: NONMMUG008165
